Organism: Homo sapiens
Source: GenCC gene-disease validity submissions

Genes (1):
- KHDC3L (KH domain containing 3 like, subcortical maternal complex member): strong (autosomal recessive, Labcorp Genetics (formerly Invitae)) PMID:19246479 PMID:19376971; strong (autosomal recessive, PanelApp Australia) PMID:21885028 PMID:23125094

Disease: hydatidiform mole, recurrent, 2
Identifier: MONDO:0013671
